Organism: Xenopus tropicalis
Source: Alliance of Genome Resources disease annotations
Evidence codes: IEA electronic annotation

Associated genes (1):
- bfsp1 (beaded filament structural protein 1): implicated via orthology, IEA based on BFSP1 (Hsa)

Disease: cataract 33
A cataract that has material basis in homozygous mutation in the beaded filament structural protein-1 gene (BFSP1) on chromosome 20p12.
Identifier: DOID:0110264
Synonyms: BFSP1-RELATED CONDITION; CATARACT 33, MULTIPLE TYPES; cortical cataract 33; CTRCT33
Parent terms: is a autosomal dominant disease; is a autosomal recessive disease; is a cataract
